Organism: Homo sapiens
Source: Harmonizome dataset HMDB Metabolites of Enzymes
Set type: metabolite
Association: protein-metabolite associations by manual literature curation
Measurement: association by literature curation

Genes (77):
CEPT1 PITPNB LRAT CHKA ATP8B1 ATP11C PCYT1B PLA2G4F PLA2G4E PLA2G2E PITPNA LPCAT2 LCAT PNPLA6 CLC CHPT1 PLA2G4B SGMS1 PLSCR5 PEBP1 PLA2G4A PLB1 PLA2G12A PLD6 PLA2G4C
ATP10D ATP8B4 LYPLA1 ATP9A PLTP ATP8B2 PEBP4 ATP11B ATP8A1 PLSCR1 PITPNM1 LPCAT3 ATP11A APOA5 PLA2G10 ARFGAP1 BDH1 PLA2G6 ATP8B3 LPCAT1 PLA2G2C PLA2G12B ATP10B PLD4 PLA2G2A
PITPNM2 PCTP PLSCR3 PITPNM3 ATP8A2 SCGB1A1 PLSCR4 PEMT PLA2G5 PLA2G1B PLA2G2F PLD3 PLD1 ATP10A MOGAT2 PCYT1A PLD2 PTDSS1 PLCD3 PLA2G4D SGMS2 PLA2G2D PLSCR2 PLA2G15 LYPLA2
ABCB4 PLA2G3

Gene set: PC(14:0/16:0)
Link: http://www.hmdb.ca/metabolites/HMDB07869
